Disease: aflatoxins-related hepatocellular carcinoma
Species: Danio rerio
Database: Alliance of Genome Resources disease annotations
Description: A hepatocellular carcinoma that develops following exposure to aflatoxin.
Identifier: DOID:5022
Parent terms: is a hepatocellular carcinoma
Evidence codes: IEA electronic annotation

Associated genes (6):
- ephx1 (epoxide hydrolase 1, microsomal (xenobiotic)): marker via orthology, IEA based on Ephx1 (Rno)
- si:ch73-59p9.2 (si:ch73-59p9.2): marker via orthology, IEA based on Ggt1 (Rno)
- ggt1a (gamma-glutamyltransferase 1a): marker via orthology, IEA based on Ggt1 (Rno)
- si:dkey-222h21.12 (si:dkey-222h21.12): marker via orthology, IEA based on Ggt1 (Rno)
- si:ch73-236c18.3 (si:ch73-236c18.3): marker via orthology, IEA based on Ggt1 (Rno)
- ephx5 (epoxide hydrolase 5): marker via orthology, IEA based on Ephx1 (Rno)
